# ETS1 (ETS proto-oncogene 1, transcription factor)

Organism: Homo sapiens
Source: TransmiR v3, literature

Activated microRNAs (4):
- hsa-mir-146a: PMID 21738483
- hsa-mir-101: HFL1, Luciferase reporter assay; PMID 28726637
- hsa-mir-222: feedback loop; PMID 21711453
- hsa-mir-126: PMID 27870587

Repressed microRNAs (11):
- hsa-mir-16: A375, Luciferase reporter assay; PMID 34039939, 24080728
- hsa-mir-181b: PMID 24080728
- hsa-mir-181c: feedback loop; PMID 24080728
- hsa-mir-182: PMID 24080728
- hsa-mir-183: PMID 24080728
- hsa-mir-192: PMID 23737551
- hsa-mir-301: PMID 24080728
- hsa-mir-31: PMID 24582497, 25927669
- hsa-mir-320a: PMID 25159093
- hsa-mir-532: 786-O, ChIP, Luciferase reporter assay; PMID 30082686
- hsa-mir-96: PMID 24080728

microRNAs reported both ways (1):
- hsa-mir-21: PMID 24080728, 24149370

Regulated microRNAs, direction not stated (1):
- hsa-mir-155: feedback loop; PMID 20435894
